Organism: Homo sapiens
Source: miEAA, miRTarBase mature

microRNAs (44):
hsa-miR-2113, hsa-miR-411-3p, hsa-miR-4802-3p, hsa-miR-340-5p, hsa-miR-17-5p, hsa-miR-379-3p, hsa-miR-4796-3p, hsa-miR-526b-3p, hsa-miR-595, hsa-miR-6792-5p, hsa-miR-568, hsa-miR-20b-5p, hsa-miR-519d-3p, hsa-miR-501-3p, hsa-miR-4495, hsa-miR-106a-5p, hsa-miR-4670-3p, hsa-miR-491-3p, hsa-miR-520g-3p, hsa-miR-3609, hsa-miR-5010-3p, hsa-miR-16-2-3p, hsa-miR-186-5p, hsa-miR-5694, hsa-miR-548ah-5p,
hsa-miR-142-5p, hsa-miR-4263, hsa-miR-20a-5p, hsa-miR-93-5p, hsa-miR-3973, hsa-miR-4804-3p, hsa-miR-520h, hsa-miR-96-3p, hsa-miR-888-5p, hsa-miR-3133, hsa-miR-106b-5p, hsa-miR-195-3p, hsa-miR-6079, hsa-miR-4524a-3p, hsa-miR-380-3p, hsa-miR-139-3p, hsa-miR-383-3p, hsa-miR-502-3p, hsa-miR-5590-3p

microRNA set: B2M
